Organism: Homo sapiens
Source: Enrichr library Rummagene signatures
Set type: gene sets mined from supplementary tables of open-access papers
Resource: https://rummagene.com/

Labelled down (406):
RNF144B, BTBD17, PRB1, CNN1, ADGRF4, TMEFF1, SPDEF, ROR2, CLDND2, PCDHA6, PLPP3, FBXL8, CERCAM, SCNN1A, LRRC37A3, TSPAN18, AMY1A, POLR2J3, TNFRSF10B, HABP2, AMH, SLC22A25, MGP, GRHL2, APOH,
EFEMP1, PRR29, COL20A1, CRYGN, EPHA2, ITIH2, DNAH6, CAVIN2, NLRP1, LRIG2, TRIM54, HTRA1, SCARA5, IL33R, RIMBP3C, DRD4, CHAD, SMOC1, GPC4, HPSE2, FMO5, IGFN1, GADD45G, FBLN2, PRH1,
BTG2, PAMR1, CHST7, TYMS, AMY2B, SELL, CMTM8, IQGAP3, DIPK1C, MLC1, APOLD1, MLPH, POC1B-GALNT4, SIK1, TLCD1, CASQ2, MXRA8, POSTN, GARIN1A, SGCZ, SPON1, NTRK2, L3HYPDH, ABCA6, DUSP1,
FGL1, ADAMTS18, WIF1, UTY, CUEDC1, FREM2, ORM2, AMZ1, FMO2, CLIC6, TMC2, OPN5, OR7A17, SLC22A8, POLR2J, RLBP1, FHL5, PAPLN, FMOD, ERG, TENT5B, CXCL2, CHRNA1, PRB3, IRAK3,
SSPN, SDC4, OGN, CMKLR2, CA12, AMY1B, RIMBP3B, IGF2BP2, CYP21A2, HES5, VWA3A, FOSL1, CXCL1, KRT18, PCDHGA10, MYO5B, DES, APOC3, GASK1A, APOA2, PROB1, FGF22, CCRL2, NAGS, AMBP,
RGS22, NNMT, GPNMB, MME, CLEC4E, AGT, PEAR1, SPTLC3, MOXD1, NTSR2, EMID1, TMPRSS5, SLC29A4, CLEC1A, THBD, ORM1, APOM, PMAIP1, NEDD9, OVOL2, MYH11, SLC6A11, FRMPD2, PRH2, HBB,
RASIP1, KCNH8, EIF3C, TUBA3D, STK32B, RASSF4, PRB2, FGFR3, SLC1A2, ZC3H12A, HSPB6, TAPBPL, RASA4B, SRGN, NTN1, MMP28, USH1C, LHCGR, C1QTNF4, COL13A1, MMP14, DSP, KCNJ16, MYL9, CDC50B,
BNC2, VCAN, ADORA2B, SLC16A6, PCDH15, OLFML2B, SLC13A5, PEX11G, PDGFRA, TMEM102, SLC22A10, PDE6H, NFKBID, CEMIP, KLK1, SIX2, LRRC37B, TSPAN15, SAG, RASA4, DRC1, FOXH1, ALDOB, FOXF1, ITIH3,
HTR3A, CLEC4A, POLR2J2, CHRDL1, APOE, LTBP1, SLC39A12, FOXD2, TNFRSF18, WDR86, PCDHB7, MEGF11, NR0B1, MATN3, AEBP1, NXPH3, LENG8, PRODH, PTPRQ, PLA2R1, COL22A1, IGFBP3, PSCA, SLC22A9, MERTK,
SGK2, PRSS55, SLC18B1, DRC2, MCOLN3, SNORC, LTB, TMEM86A, TPGS1, EFHB, CCDC80, AQP5, PTPRZ1, CYP1B1, KLRC2, GPR37, GPC5, LRRC37A2, RYR3, SLC14A1, KYAT3, ACER2, LKAAEAR1, LRRC37A, COL2A1,
SYCE1L, OR7A10, TTLL6, GJB2, SST, CTSO, CACNG4, TNFRSF10D, ACTA2, GPRC5A, NEU4, KIF19, IGSF9, COL3A1, PCDHA8, EGFLAM, COL16A1, F11R, GLI1, DPY19L3, SIX3, ECEL1, SLC22A6, FAM110D, TMEM100,
TUBA3C, SLC5A9, COL14A1, CFAP70, VIPR2, SFRP2, HSD17B8, C2, MYRF, SLC16A1, SPDYA, ASB2, NEXN, PECAM1, GC, AMY1C, SAPCD2, LMOD1, PGR, MROH7, PRB4, ACCS, TIMP4, PNP, TAGLN,
HLA-DMA, ADGRV1, B3GNT8, HBD, GJB6, GALNT4, MFAP4, LAMB1, NUP210L, RIMBP3, KLF17, CCT6B, DLL4, PLN, FAM20A, ZNF750, COL1A1, CFHR2, SLC7A10, CREB3L1, ACKR3, UPK1B, CPXM1, CYP21A1P, EMILIN3,
ACACB, ASPN, TOGARAM2, MTFP1, MYH7, MRAP, EIF3CL, PCK1, ZNRF3, CCN2, SERPINE2, B4GALT1, CNGB3, NPEPL1, PTGDR, SDS, SRARP, COL28A1, PDGFD, TNFRSF10A, PLIN5, COL5A1, COL9A3, CYP4B1, CRB1,
CDH5, PRX, DUSP5, FRMPD2B, TXNIP, BDKRB2, ALDH1A1, TRAF4, CPZ, COL9A1, OXTR, PRDM1, TNNI3K, CFHR1, COLEC11, SCG3, TNFRSF10C, ENPP3, OSR1, IL18R1, TMEM144, SLC26A7, ACTG2, ATP13A4, SLPI,
MSANTD3-TMEFF1, CYP2E1, FPGT-TNNI3K, TBX3, CXCL3, CC2D2B, TTC16, SIX1, KLRC4, F2RL1, PLBD2, OPALIN, ALB, PDK4, SLCO1C1, JPH2, MOV10L1, SLC22A4, ZBBX, CTSH, KLF4, MMD2, MAEL, CFAP73, CFH,
AMY2A, NOSTRIN, CARTPT, ACP6, IRAG2, HSD17B3

Gene set: PMC4149353-pone.0102909.s008.xlsx-Cortex DLB DOWN sig-Name
Study: PMC4149353
